# 17404078-GeneList

Organism: Homo sapiens
Source: Harmonizome dataset GeneSigDB Published Gene Signatures
Set type: PubMedID
Association: gene-PubMedID associations by PubMedID of publication reporting gene signature
Measurement: association by data aggregation

Genes (29):
- ALDOA (aldolase, fructose-bisphosphate A)
- ARNT (aryl hydrocarbon receptor nuclear translocator)
- CAMK2D (calcium/calmodulin dependent protein kinase II delta)
- CASP8AP2 (caspase 8 associated protein 2)
- CCND3 (cyclin D3)
- CD81 (CD81 molecule)
- CLN3 (CLN3 lysosomal/endosomal transmembrane protein, battenin)
- COTL1 (coactosin like F-actin binding protein 1)
- EFL1 (elongation factor like GTPase 1)
- FANCC (FA complementation group C)
- GATA1 (GATA binding protein 1)
- GJB1 (gap junction protein beta 1)
- GPR157 (G protein-coupled receptor 157)
- IL6ST (interleukin 6 cytokine family signal transducer)
- JPH3 (junctophilin 3)
- LAMB1 (laminin subunit beta 1)
- MAML2 (mastermind like transcriptional coactivator 2)
- MOB3B (MOB kinase activator 3B)
- NHSL3 (NHS like 3)
- PCSK7 (proprotein convertase subtilisin/kexin type 7)
- PHTF1 (putative homeodomain transcription factor 1)
- PRODH (proline dehydrogenase 1)
- RAB26 (RAB26, member RAS oncogene family)
- RPL34 (ribosomal protein L34)
- S100B (S100 calcium binding protein B)
- SLC25A6 (solute carrier family 25 member 6)
- TJP3 (tight junction protein 3)
- TUSC3 (tumor suppressor candidate 3)
- ZNF135 (zinc finger protein 135)

Study: PMID:17404078
Link: http://genesigdb.org/genesigdb/signaturedetail.jsp?signatureId=17404078-GeneList
